# CHOLINE

Organism: Homo sapiens
Source: Probes & Drugs

Targets (15):
- CHRM1 (cholinergic receptor muscarinic 1): biochemical pActivity 4.75
- CHRNA10 (cholinergic receptor nicotinic alpha 10 subunit): biochemical pActivity 4.38
- CHRNA2 (cholinergic receptor nicotinic alpha 2 subunit): biochemical pActivity 4.38
- CHRNA3 (cholinergic receptor nicotinic alpha 3 subunit): biochemical pActivity 4.38
- CHRNA4 (cholinergic receptor nicotinic alpha 4 subunit): biochemical pActivity 4.38
- CHRNA5 (cholinergic receptor nicotinic alpha 5 subunit): biochemical pActivity 4.38
- CHRNA6 (cholinergic receptor nicotinic alpha 6 subunit): biochemical pActivity 4.38
- CHRNA7 (cholinergic receptor nicotinic alpha 7 subunit): biochemical pActivity 4.38
- CHRNA9 (cholinergic receptor nicotinic alpha 9 subunit): biochemical pActivity 4.38
- CHRNB2 (cholinergic receptor nicotinic beta 2 subunit): biochemical pActivity 4.38
- CHRNB3 (cholinergic receptor nicotinic beta 3 subunit): biochemical pActivity 4.38
- CHRNB4 (cholinergic receptor nicotinic beta 4 subunit): biochemical pActivity 4.38
- SLC22A1 (solute carrier family 22 member 1): cellular pActivity 4.26
- SLC5A7 (solute carrier family 5 member 7): biochemical pActivity 5.8
- SLC6A8 (solute carrier family 6 member 8): biochemical pActivity 4.38
